Organism: Homo sapiens
Source: Harmonizome dataset Reactome Pathways 2024
Set type: pathway
Association: protein-pathway associations from curated pathways
Measurement: association by literature curation

Genes (13):
- RALB (RAS like proto-oncogene B)
- MAPK11 (mitogen-activated protein kinase 11)
- MAPK12 (mitogen-activated protein kinase 12)
- MAPK14 (mitogen-activated protein kinase 14)
- MAPK13 (mitogen-activated protein kinase 13)
- MAPKAPK3 (MAPK activated protein kinase 3)
- NRAS (NRAS proto-oncogene, GTPase)
- RALA (RAS like proto-oncogene A)
- MAPKAPK2 (MAPK activated protein kinase 2)
- SRC (SRC proto-oncogene, non-receptor tyrosine kinase)
- HRAS (HRas proto-oncogene, GTPase)
- KRAS (KRas proto-oncogene, GTPase)
- RALGDS (ral guanine nucleotide dissociation stimulator)

Set: p38MAPK events
Link: https://reactome.org/PathwayBrowser/#/R-HSA-171007
